Organism: Homo sapiens
Source: Biocyc, Enrichment Map gene sets

Genes (4):
- CMTR1 (cap methyltransferase 1)
- CMTR2 (cap methyltransferase 2)
- RNGTT (RNA guanylyltransferase and 5'-phosphatase)
- RNMT (RNA guanine-7 methyltransferase)

Pathway: mRNA capping II
Identifier: PWY-7379
